# histone H3K14 acetyltransferase activity

Organism: Danio rerio
Source: Gene Ontology annotations
Aspect: molecular function
Evidence codes: ISS sequence or structural similarity

Catalysis of the reaction: acetyl-CoA + histone H3 L-lysine (position 14) = CoA + histone H3 N6-acetyl-L-lysine (position 14).

Genes annotated directly (1):
- meaf6 (MYST/Esa1-associated factor 6): contributes to, ISS

Identifier: GO:0036408
Synonyms: histone acetylase activity (H3-K14 specific); histone acetyltransferase activity (H3-K14 specific); histone H3-K14 acetyltransferase activity; histone lysine N-acetyltransferase activity (H3-K14 specific)
Parent terms: is a histone H3 acetyltransferase activity
